UDP-N-acetylgalactosamine transmembrane transporter activity
Arabidopsis thaliana, Gene Ontology annotations

Enables the transfer of a N-acetylgalactosamine from one side of a membrane to the other. N-acetylgalactosamine is a substance composed of N-acetylgalactosamine, a common structural unit of oligosaccharides, in glycosidic linkage with uridine diphosphate.

Identifier: GO:0005463
Parent terms: is a pyrimidine nucleotide-sugar transmembrane transporter activity
Aspect: molecular function
Evidence codes: IBA biological aspect of ancestor; IDA direct assay

Genes annotated directly (1):
- AT5G65000 (Nucleotide-sugar transporter family protein): enables, IDA PMID:25535363; IBA
